Gene set: Collagen trimer
Species: Homo sapiens
Database: Enrichr library Jensen COMPARTMENTS
Set type: proteins located in a subcellular compartment
Resource: http://compartments.jensenlab.org/

Genes (84):
ADIPOQ, C1QA, C1QB, C1QC, C1QL1, C1QL2, C1QL3, C1QL4, C1QTNF1, C1QTNF2, C1QTNF3, C1QTNF5, C1QTNF6, C1QTNF7, C1QTNF8, C1QTNF9, C1QTNF9B, CCBE1, COL10A1, COL11A1, COL12A1, COL13A1, COL14A1, COL15A1, COL16A1,
COL17A1, COL18A1, COL19A1, COL1A2, COL20A1, COL21A1, COL22A1, COL23A1, COL24A1, COL25A1, COL27A1, COL28A1, COL2A1, COL3A1, COL4A1, COL4A2, COL4A3, COL4A4, COL4A5, COL4A6, COL5A1, COL5A2, COL5A3, COL6A1, COL6A2,
COL6A3, COL6A5, COL6A6, COL7A1, COL8A1, COL8A2, COL9A1, COL9A2, COL9A3, COLEC10, COLEC11, COLEC12, COLQ, CTHRC1, DCN, EDA, EMID1, EMILIN1, EMILIN2, FCN1, FCN2, FCN3, GLDN, LOX, LUM,
MARCO, MBL2, MSR1, OTOL1, SCARA3, SFTPA1, SFTPA2, SFTPD, WDR33
